# A1CF

Organism: Homo sapiens
Source: miEAA, miRTarBase mature

microRNAs (69):
hsa-miR-4635 hsa-miR-106a-5p hsa-miR-5197-3p hsa-miR-20a-5p hsa-miR-877-3p hsa-miR-3921 hsa-miR-6778-3p hsa-miR-3191-5p hsa-miR-6749-3p hsa-miR-4287 hsa-miR-4428 hsa-miR-4452 hsa-miR-3164 hsa-miR-6820-3p hsa-miR-3973 hsa-miR-20b-5p hsa-miR-4778-3p hsa-miR-186-3p hsa-miR-146a-3p hsa-miR-6855-5p hsa-miR-758-3p hsa-miR-630 hsa-miR-193b-5p hsa-miR-6808-3p hsa-miR-548k
hsa-miR-4659b-3p hsa-miR-3170 hsa-miR-6780a-3p hsa-miR-519d-3p hsa-miR-6881-3p hsa-miR-150-5p hsa-miR-7111-3p hsa-miR-4659a-3p hsa-miR-204-5p hsa-miR-93-5p hsa-miR-8054 hsa-miR-183-3p hsa-miR-548e-5p hsa-miR-6844 hsa-miR-1278 hsa-miR-548t-5p hsa-miR-510-3p hsa-miR-5088-3p hsa-miR-526b-5p hsa-miR-526b-3p hsa-miR-4999-5p hsa-miR-4685-3p hsa-miR-1252-5p hsa-miR-5193 hsa-miR-548av-5p
hsa-miR-3118 hsa-miR-17-5p hsa-miR-301b-5p hsa-miR-211-5p hsa-miR-4653-5p hsa-miR-670-3p hsa-miR-1238-3p hsa-miR-548az-5p hsa-miR-4480 hsa-miR-5571-5p hsa-miR-106b-5p hsa-miR-7155-5p hsa-miR-1295b-3p hsa-miR-134-5p hsa-miR-301a-5p hsa-miR-6734-3p hsa-miR-6832-3p hsa-miR-3622b-5p hsa-miR-4742-3p
